Pepsinogen-5 (PGA5)
Therapeutic Target Database, literature-reported target

Gene: PGA5
Synonyms: Pepsin A-5
EC number: EC 3.4.23.1
Function: Shows particularly broad specificity; although bonds involving phenylalanine and leucine are preferred, many others are also cleaved to some extent.

Drugs by highest clinical status
Investigative: PMID8410973C3 (inhibitor)
